Organism: Homo sapiens
Source: Harmonizome dataset GeneRIF Biological Term Annotations
Set type: biological term
Association: gene-biological term associations from literature-supported statements describing functions of genes
Measurement: association by literature curation

Genes (104):
ADAM9, AGT, AHR, BBC3, BCL2, BSG, CAV1, CCN2, CCN4, CD40, CDH1, CDH3, CLDN2, COL2A1, COL6A2, CTSG, CXCL11, CXCL8, DDR1, DVL2, E2F1, ECHS1, EGFR, ELN, ERBB4,
EZR, F2, FBN1, FCGR3A, FGF2, FOS, FURIN, HDAC10, ID1, IFNB1, IFNG, IGF1R, IGFBP3, IL10, IL18, IL1B, IL6, ITGB1, JUN, MAP2K1, MAP3K11, MAPK1, MAPK3, MAVS, MIR21,
MMP1, MMP10, MMP12, MMP13, MMP14, MMP16, MMP19, MMP2, MMP20, MMP26, MMP3, MMP7, MMP8, MMP9, NDRG2, NFKB1, PAK1, PDGFC, PDGFD, PEBP1, PLCE1, PODXL, PPARA, PPARG, PRKCA,
PRKCE, PRL, PTGS2, PTK2B, RECK, RELA, RETN, RPSA, RTCB, SAA1, SDC1, SNAI1, SP1, SPP1, SRC, STC1, TERT, TIMP1, TIMP2, TIMP3, TIMP4, TLR4, TM4SF5, TNC, TNFAIP8,
TP53, VDAC1, XDH, ZEB2

Set: mmp
